# positive regulation of mitochondrial translation

Organism: Danio rerio
Source: Gene Ontology annotations
Aspect: biological process
Evidence codes: IBA biological aspect of ancestor; ISS sequence or structural similarity

Any process that activates or increases the frequency, rate or extent of the chemical reactions and pathways resulting in the formation of proteins by the translation of mRNA in a mitochondrion.

Genes annotated directly (3):
- coa3a (cytochrome C oxidase assembly factor 3a): involved in, ISS
- trub2 (TruB pseudouridine (psi) synthase family member 2): involved in, IBA
- uqcc2 (ubiquinol-cytochrome c reductase complex assembly factor 2): involved in, ISS

Identifier: GO:0070131
Synonyms: positive regulation of mitochondrial protein anabolism; positive regulation of mitochondrial protein biosynthesis; positive regulation of mitochondrial protein formation; positive regulation of mitochondrial protein synthesis
Parent terms: is a positive regulation of translation; is a regulation of mitochondrial translation
Regulates: positively regulates mitochondrial translation
